Organism: Homo sapiens
Source: CellMarker 2.0
Tissue: Breast
Condition: Breast Cancer

Marker genes (1):
- CD4 (CD4 molecule): experiment (PMID 35235873)

Cell type: T helper(Th) cell, Breast, Breast Cancer
Papers: Pathological response and predictive role of tumour-infiltrating lymphocytes in HER2-positive early breast cancer treated with neoadjuvant pyrotinib plus trastuzumab and chemotherapy (Panphila): a multicentre phase 2 trial. European journal of cancer (Oxford, England : 1990) 2022 (PMID 35235873)
